Organism: Homo sapiens
Source: Enrichr library Virus-Host PPI P-HIPSTer 2020
Set type: human proteins that interact, or are predicted to interact, with a virus or viral protein
Resource: http://phipster.org/

Genes (28):
- APP (amyloid beta precursor protein)
- B2M (beta-2-microglobulin)
- BAG3 (BAG cochaperone 3)
- BRCA1 (BRCA1 DNA repair associated)
- CD46 (CD46 molecule)
- CD55 (CD55 molecule (Cromer blood group))
- CSMD3 (CUB and Sushi multiple domains 3)
- CSNK2A1 (casein kinase 2 alpha 1)
- ELAVL1 (ELAV like RNA binding protein 1)
- FN1 (fibronectin 1)
- GRB2 (growth factor receptor bound protein 2)
- ICAM1 (intercellular adhesion molecule 1)
- ITGA4 (integrin subunit alpha 4)
- MSN (moesin)
- NPM1 (nucleophosmin 1)
- SELP (selectin P)
- SFN (stratifin)
- SRC (SRC proto-oncogene, non-receptor tyrosine kinase)
- STAT1 (signal transducer and activator of transcription 1)
- STAT3 (signal transducer and activator of transcription 3)
- SVEP1 (sushi, von Willebrand factor type A, EGF and pentraxin domain containing 1)
- VCAM1 (vascular cell adhesion molecule 1)
- YWHAB (tyrosine 3-monooxygenase/tryptophan 5-monooxygenase activation protein beta)
- YWHAE (tyrosine 3-monooxygenase/tryptophan 5-monooxygenase activation protein epsilon)
- YWHAG (tyrosine 3-monooxygenase/tryptophan 5-monooxygenase activation protein gamma)
- YWHAH (tyrosine 3-monooxygenase/tryptophan 5-monooxygenase activation protein eta)
- YWHAQ (tyrosine 3-monooxygenase/tryptophan 5-monooxygenase activation protein theta)
- YWHAZ (tyrosine 3-monooxygenase/tryptophan 5-monooxygenase activation protein zeta)

Gene list: Human rhinovirus A30 1B
